Transcription factor: USF2 (upstream transcription factor 2, c-fos interacting)
Species: Homo sapiens
Database: ChEA3 tissue library, osteoblast
Content: genes co-expressed with the factor in samples of this tissue

Co-expressed genes (300):
PPP1R12C, GRINA, BRI3, UBXN6, GNPTG, WASH3P, TMUB1, STARD3, FO538757.1, PPP1R37, CTD-2021A8.3, MAP2K7, MCOLN1, CSNK1G2, DPP7, RFNG, HAGHL, TSC22D4, SCAMP4, TRMT2A, FTH1P10, MAN2B1, CEBPB, FBXW5, SLC35H1,
SPNS1, FTH1P3, GRN, RFX1, AKT1S1, FTH1P23, CTD-2021A8.2, ABCC3, EGLN2, CBARP, ZBTB7A, TMEM259, IL4I1, INTS11, LIMK1, TBC1D17, TNIP2, SHROOM1, OGFOD3, AGAP3, PGAP6, RCN1P2, ATP6V0C, TYMP, OGFR,
RP11-371A22.1, MFSD12, PTPRN2, HLA-C, WASH2P, RP11-288E14.2, RP11-1035H13.3, SOX12, SCAF1, SLC75A1, CHST2, RPL36A-HNRNPH2, GAK, SYMPK, SDF4, AGTRAP, TRIM56, AP000347.4, ZNF444, RAB43, SVIL, WASH7P, BBS5, GRAMD1A, ARID3A,
MYPOP, RGL3, CHKB-CPT1B, INO80E, RAB11B, HOMER3, STRA6, ZNF513, HOXC11, E2F4, TRIP6, COL7A1, GLMP, RUSF1, GGA1, CXXC1, DVL1, THAP8, CHST7, AC234582.2, PRR29, SNX19P2, HLX, METRN, GJD3,
BTBD2, CTD-2576F9.1, SALL1, SERPINH1P1, PIM3, CSF1, SLC66A2, PPARG, SBNO2, FKBP8, SRPX, PHLDA3, DNASE1, LMAN2, OAF, ENTREP3, UPF1, GALNT6, MAP3K10, IRF2BPL, MGAT1, PCGF1, CLCN7, TEX264, SLC25A28,
TMEM79, REXO1, PNPLA6, AP2A1, GATD1, TLE5, CTSA, RP1-241P17.4, AEBP1, ABHD16B, PAQR7, HLA-H, ANKRD9, WASH6P, KIAA2013, OBSL1, SHFL, SIX5, IRX2-DT, CTBP1, INF2, ZDHHC8, STEAP1, SGK1, SIRT6,
CYBC1, HOXC12, CITED4, PIAS4, MTA1, RNASEK-C17orf49, TBX2, RHOT2, ZNF865, LDB1, FAM86B1, OSBPL5, FBXL12, PARP4P2, SAFB2, MAX, DKK1, EIF3CL, RANBP3, ZNF316, CACTIN, DHX34, PRELID3A, BCRP1, IER5,
TRIM25, FTH1P4, STK11, AC069368.3, C8orf82, CBX4, DLG4, FAM86FP, MYLKP1, MAU2, PISD, TOR4A, HOXA11, BAX, P2RY11, NELFA, POLRMT, WDR13, SIN3B, NR2F6, PIK3R2, INAFM1, XPC, UBALD1, SLC67A1,
EEF1A1P12, ABHD17A, TMEM98, HLA-E, MTG2, PSG9, TP53I13, SOCS1, SLC17A9, TBX3, CORO1B, TMEM161A, NIPAL4, TRIP10, PNPLA2, TMEM179B, PCED1A, CSNK1E, RPL3P2, LDOC1, SCRIB, ARHGEF25, CTD-2054N24.1, HPS1, ALG1L3P,
PRKG2, TNFSF13B, APBB1IP, TPBG, ANKRD13D, CPSF1, TRIM8, RABAC1, PRR5, APBA3, COLGALT1, ACVRL1, RP11-231C18.3, AP5Z1, CLEC11A, OBSCN, FASTK, ZNF598, FBRSL1, WDR24, GRTP1, NUCB1, SLC22A17, UNC93B6, MAP2K2,
SLC39A1, TJAP1, ITM2C, ZC3H4, SHOX2, TMEM140, ADCK5, TSPAN4, CNNM1, PGS1, DNM1, GSTK1, SLC66A1LP, HSD17B1, RPS2P35, GPR153, TBX4, CPT1B, POLRMTP1, EHMT2, GPX1P2, LMF2, PNMA8B, ISL1, BATF2,
FTL, TPRA1, CDIPT, PIGQ, SPHK2, SLC66A1, CIAO3, CSPG4P5, LY6E, MIB2, SLC35B2, RNF123, TRABD, POM121L1P, PRDM8, PCDH8P1, OGFOD2, PITX1, IFITM2, ISL2, CTD-2410N18.5, ANO4, TLE1, CAPN15, RAPGEF3
